Organism: Mus musculus
Source: miEAA, miRWalk GO mature

microRNAs (6):
mmu-miR-24-3p, mmu-miR-149-5p, mmu-miR-340-5p, mmu-miR-301b-3p, mmu-miR-30e-5p, mmu-miR-19b-3p

microRNA set: GO0004115 3 5 cyclic amp phosphodiesterase activity
